Organism: Homo sapiens
Source: Harmonizome dataset GO Biological Process Annotations 2015
Set type: biological process

Genes (60):
- PTGR1 (prostaglandin reductase 1)
- CYP2A7 (cytochrome P450 family 2 subfamily A member 7)
- ALOXE3 (arachidonate epidermal lipoxygenase 3)
- CYP2C18 (cytochrome P450 family 2 subfamily C member 18)
- CYP4A11 (cytochrome P450 family 4 subfamily A member 11)
- ALOX15 (arachidonate 15-lipoxygenase)
- HPGD (15-hydroxyprostaglandin dehydrogenase)
- PTGS1 (prostaglandin-endoperoxide synthase 1)
- ABCC1 (ATP binding cassette subfamily C member 1 (ABCC1 blood group))
- HPGDS (hematopoietic prostaglandin D synthase)
- CYP2J2 (cytochrome P450 family 2 subfamily J member 2)
- CYP1B1 (cytochrome P450 family 1 subfamily B member 1)
- ALOX5AP (arachidonate 5-lipoxygenase activating protein)
- PTGES3 (prostaglandin E synthase 3)
- CYP2A6 (cytochrome P450 family 2 subfamily A member 6)
- GGT1 (gamma-glutamyltransferase 1)
- DAGLA (diacylglycerol lipase alpha)
- GPX1 (glutathione peroxidase 1)
- CBR1 (carbonyl reductase 1)
- CYP2S1 (cytochrome P450 family 2 subfamily S member 1)
- LTA4H (leukotriene A4 hydrolase)
- CYP4F2 (cytochrome P450 family 4 subfamily F member 2)
- ALOX15B (arachidonate 15-lipoxygenase type B)
- PLA2G4A (phospholipase A2 group IVA)
- PLA2G4C (phospholipase A2 group IVC)
- MAPKAPK2 (MAPK activated protein kinase 2)
- PTGS2 (prostaglandin-endoperoxide synthase 2)
- CYP4F12 (cytochrome P450 family 4 subfamily F member 12)
- EPHX2 (epoxide hydrolase 2)
- DPEP1 (dipeptidase 1)
- CYP2B6 (cytochrome P450 family 2 subfamily B member 6)
- CYP2C8 (cytochrome P450 family 2 subfamily C member 8)
- SSTR4 (somatostatin receptor 4)
- CYP2F1 (cytochrome P450 family 2 subfamily F member 1)
- TBXAS1 (thromboxane A synthase 1)
- LTC4S (leukotriene C4 synthase)
- DAGLB (diacylglycerol lipase beta)
- PTGIS (prostaglandin I2 synthase)
- ALOX5 (arachidonate 5-lipoxygenase)
- GGT5 (gamma-glutamyltransferase 5)
- PLA2G10 (phospholipase A2 group X)
- CYP2U1 (cytochrome P450 family 2 subfamily U member 1)
- AKR1C3 (aldo-keto reductase family 1 member C3)
- CYP4F3 (cytochrome P450 family 4 subfamily F member 3)
- PNPLA8 (patatin like domain 8, phospholipase A2)
- GPX4 (glutathione peroxidase 4)
- MGLL (monoglyceride lipase)
- CYP2A13 (cytochrome P450 family 2 subfamily A member 13)
- SPHK1 (sphingosine kinase 1)
- PTGDS (prostaglandin D2 synthase)
- CYP2D6 (cytochrome P450 family 2 subfamily D member 6 (gene/pseudogene))
- ALOX12 (arachidonate 12-lipoxygenase, 12S type)
- CYP1A1 (cytochrome P450 family 1 subfamily A member 1)
- ALOX12B (arachidonate 12-lipoxygenase, 12R type)
- CYP2E1 (cytochrome P450 family 2 subfamily E member 1)
- CYP2C9 (cytochrome P450 family 2 subfamily C member 9)
- PRXL2B (peroxiredoxin like 2B)
- CYP2C19 (cytochrome P450 family 2 subfamily C member 19)
- CYP1A2 (cytochrome P450 family 1 subfamily A member 2)
- PTGES (prostaglandin E synthase)

Gene set: arachidonic acid metabolic process
The chemical reactions and pathways involving arachidonic acid, a straight chain fatty acid with 20 carbon atoms and four double bonds per molecule. Arachidonic acid is the all-Z-(5,8,11,14)-isomer. (Gene Ontology, GO_0019369)
Link: http://amigo.geneontology.org/amigo/term/GO:0019369
